Organism: Mus musculus
Source: Enrichr library MGI Mammalian Phenotype Level 4 2024
Set type: genes associated with a phenotype
Resource: http://www.informatics.jax.org/

Genes (26):
Ap1g1 Igf1r Ush2a Cachd1 Mif Hgf Cdkn2d Tshr Nptn Fgf20 Slc12a2 Gas2 Cldn9 Jag1 Myo3a Atp6v1b1 Alg10 Cdh23 Myo7a Gsdme Slc44a2 Fgfr1 Hr Slc26a5 Gfi1
Thrb

Gene list: Decreased Cochlear Outer Hair Cell Number MP:0004402
